GO term: histone H2A acetyltransferase activity
Species: Caenorhabditis elegans
Database: Gene Ontology annotations
Description: Catalysis of the reaction: acetyl-CoA + histone H2A L-lysine = CoA + histone H2A N6-acetyl-L-lysine.
Identifier: GO:0043998
Synonyms: H2A histone acetylase activity; H2A histone acetyltransferase activity; H2A histone lysine N-acetyltransferase activity
Parent terms: is a histone acetyltransferase activity
Aspect: molecular function
Evidence codes: IBA biological aspect of ancestor; IEA electronic annotation

Genes annotated directly (1):
- Y38A10A.7 (N-alpha-acetyltransferase 40): enables, IEA; IBA
